GO term: hydrolase activity, hydrolyzing O-glycosyl compounds
Species: Mus musculus
Database: Gene Ontology annotations
Description: Catalysis of the hydrolysis of any O-glycosyl bond.
Identifier: GO:0004553
Synonyms: O-glucosyl hydrolase activity
Parent terms: is a hydrolase activity, acting on glycosyl bonds
Child terms with annotated genes: lactase activity (1); lysozyme activity (11); L-iduronidase activity (1); beta-fructofuranosidase activity (2); chitinase activity (8); poly(ADP-ribose) glycohydrolase activity (2); mannosidase activity (15); galactosidase activity (8); glucosidase activity (11); trehalase activity (1); fucosidase activity (2); hexosaminidase activity (18); amylase activity (4); alpha-sialidase activity (4); glycosylceramidase activity (4); heparanase activity (1); mannosyl-glycoprotein endo-beta-N-acetylglucosaminidase activity (1); alpha-L-arabinofuranosidase activity (2); glucuronidase activity (5); [protein]-3-O-(N-acetyl-D-glucosaminyl)-L-serine/L-threonine O-N-acetyl-alpha-D-glucosaminase activity (1); phlorizin hydrolase activity (1)
Aspect: molecular function
Evidence codes: IBA biological aspect of ancestor; IEA electronic annotation; ISO sequence orthology; ISS sequence or structural similarity

Genes annotated directly (2):
- Adprs (ADP-ribosylserine hydrolase): enables, ISS; IEA; ISO
- Abhd10 (abhydrolase domain containing 10): enables, IBA; IEA; ISO

Genes annotated directly: enables, IEA (29):
Chia1, Chit1, Ctbs, Gaa, Ganab, Ganc, Gba2, Gbe1, Gla, Glb1, Glb1l, Glb1l2, Glb1l3, Gm1110, Gne, Gusb, Hexa, Hexb, Hexd, Idua, Kl, Klb, Lct, Lctl, Manba,
Mgam, Myorg, Naga, Sis

Further genes annotated to more specific terms (64):
- Amy1 (amylase 1, salivary)
- Engase (endo-beta-N-acetylglucosaminidase)
- Nagpa (N-acetylglucosamine-1-phosphodiester alpha-N-acetylglucosaminidase)
- Amy2a1 (amylase 2a1)
- Chil6 (chitinase-like 6)
- Edem2 (ER degradation enhancer, mannosidase alpha-like 2)
- Neu2 (neuraminidase 2)
- Hyal5 (hyaluronoglucosaminidase 5)
- Lyg1 (lysozyme G-like 1)
- Ugt1a6a (UDP glucuronosyltransferase 1 family, polypeptide A6A)
- Naglu (alpha-N-acetylglucosaminidase (Sanfilippo disease IIIB))
- Manea (mannosidase, endo-alpha)
- Gba1 (glucosylceramidase beta 1)
- Lyz3 (lysozyme 3)
- Cemip (cell migration inducing protein, hyaluronan binding)
- Fuca2 (fucosidase, alpha-L- 2, plasma)
- Treh (trehalase (brush-border membrane glycoprotein))
- Hpse (heparanase)
- Hyal4 (hyaluronoglucosaminidase 4)
- Lyzl1 (lysozyme-like 1)
- Chil5 (chitinase-like 5)
- Man2b2 (mannosidase 2, alpha B2)
- Lalba (lactalbumin, alpha)
- Lyzl6 (lysozyme-like 6)
- Gm2a (GM2 ganglioside activator protein)
- Otog (otogelin)
- Lyzl4 (lysozyme-like 4)
- Hyal1 (hyaluronoglucosaminidase 1)
- Agl (amylo-1,6-glucosidase, 4-alpha-glucanotransferase)
- Lyg2 (lysozyme G-like 2)
- Man1c1 (mannosidase, alpha, class 1C, member 1)
- Oga (O-GlcNAcase)
- Maneal (mannosidase, endo-alpha-like)
- Edem1 (ER degradation enhancer, mannosidase alpha-like 1)
- Spam1 (sperm adhesion molecule 1)
- Cemip2 (cell migration inducing hyaluronidase 2)
- Parg (poly (ADP-ribose) glycohydrolase)
- Ovgp1 (oviductal glycoprotein 1)
- Man1b1 (mannosidase, alpha, class 1B, member 1)
- Man2c1 (mannosidase, alpha, class 2C, member 1)
- Spaca3 (sperm acrosome associated 3)
- Spaca5 (sperm acrosome associated 5)
- Mogs (mannosyl-oligosaccharide glucosidase)
- Man1a (mannosidase 1, alpha)
- Neu3 (neuraminidase 3)
- Galc (galactosylceramidase)
- Hyal6 (hyaluronoglucosaminidase 6)
- Man2a1 (mannosidase 2, alpha 1)
- Amy2a5 (amylase 2a5)
- Pgghg (protein glucosylgalactosylhydroxylysine glucosidase)
- Man1a2 (mannosidase, alpha, class 1A, member 2)
- Chil4 (chitinase-like 4)
- Lyz1 (lysozyme 1)
- Hyal3 (hyaluronoglucosaminidase 3)
- Edem3 (ER degradation enhancer, mannosidase alpha-like 3)
- Chil3 (chitinase-like 3)
- Neu1 (neuraminidase 1)
- Man2b1 (mannosidase 2, alpha B1)
- Otogl (otogelin-like)
- Man2a2 (mannosidase 2, alpha 2)
- Hyal2 (hyaluronoglucosaminidase 2)
- Neu4 (sialidase 4)
- Lyz2 (lysozyme 2)
- Fuca1 (fucosidase, alpha-L- 1, tissue)
